Organism: Danio rerio
Source: Gene Ontology annotations
Aspect: biological process
Evidence codes: IBA biological aspect of ancestor

Genes annotated directly: involved in, IBA (5):
- nop2 (NOP2 nucleolar protein homolog (yeast))
- eif6 (eukaryotic translation initiation factor 6)
- rpf1 (ribosome production factor 1 homolog)
- ddx55 (DEAD-box helicase 55)
- las1l (LAS1 like ribosome biogenesis factor)

Further genes annotated to more specific terms (11):
- rrp15 (ribosomal RNA processing 15 homolog)
- mak16 (MAK16 homolog (S. cerevisiae))
- nsa2 (NSA2 ribosome biogenesis homolog (S. cerevisiae))
- rpl35 (ribosomal protein L35)
- pes1 (pescadillo ribosomal biogenesis factor 1)
- urb1 (URB1 ribosome biogenesis homolog)
- wdr12 (WD repeat domain 12)
- pak1ip1 (PAK1 interacting protein 1)
- bop1 (BOP1 ribosomal biogenesis factor)
- tsr2
- nol9 (nucleolar protein 9)

GO term: maturation of LSU-rRNA
Any process involved in the maturation of a precursor Large SubUnit (LSU) ribosomal RNA (rRNA) molecule into a mature LSU-rRNA molecule.
Identifier: GO:0000470
Parent terms: is a rRNA processing; part of ribosomal large subunit biogenesis
Child terms with annotated genes: maturation of LSU-rRNA from tricistronic rRNA transcript (SSU-rRNA, 5.8S rRNA, LSU-rRNA) (11)
